# oculocutaneous albinism

Organism: Homo sapiens
Source: Harmonizome dataset GAD Gene-Disease Associations
Set type: disease
Association: gene-disease associations curated from genetic association studies
Measurement: genetic association by data aggregation from genome-wide association and other genetic association studies

An autosomal recessive disease characterized by abnormal pigmentation of the skin, hair and eyes. (Human Disease Ontology, DOID_0050632)

Genes (7):
HPS1, HPS4, OCA2, PMEL, SLC45A2, TYR, TYRP1
